GO term: positive regulation of transport
Species: Arabidopsis thaliana
Database: Gene Ontology annotations
Description: Any process that activates or increases the frequency, rate or extent of the directed movement of substances (such as macromolecules, small molecules, ions) into, out of or within a cell, or between cells, by means of some agent such as a transporter or pore.
Identifier: GO:0051050
Synonyms: up regulation of transport; up-regulation of transport; upregulation of transport
Parent terms: is a positive regulation of biological process; is a regulation of transport
Regulates: positively regulates transport
Child terms with annotated genes: positive regulation of lipid transport (2); positive regulation of intracellular transport (3); positive regulation of transporter activity (1); positive regulation of transmembrane transport (7); positive regulation of monoatomic ion transport (8); positive regulation of secretion (2); positive regulation of protein transport (9)
Aspect: biological process
Evidence codes: IMP mutant phenotype

Genes annotated directly (1):
- AT3G03960 (TCP-1/cpn60 chaperonin family protein): involved in, IMP PMID:21868675

Further genes annotated to more specific terms (21):
- AMSH3 (associated molecule with the SH3 domain of STAM 3)
- ARF2 (auxin response factor 2)
- AT1G07367 (ncRNA)
- AT1G33265 (Transmembrane proteins 14C)
- AT1G47395 (uncharacterized protein)
- AT1G47400 (uncharacterized protein)
- AT2G20920 (chaperone (DUF3353))
- AT2G30766 (uncharacterized protein)
- AT2G38550 (Transmembrane proteins 14C)
- AT3G05940 (organic solute transporter ostalpha protein (DUF300))
- AT4G32250 (Protein kinase superfamily protein)
- AT5G18525 (protein serine/threonine kinase)
- AT5G26740 (organic solute transporter ostalpha protein (DUF300))
- BAG4 (BCL-2-associated athanogene 4)
- BIN2 (Protein kinase superfamily protein)
- CDF1
- CJD1 (Chloroplast J-like domain 1)
- CRY1 (cryptochrome 1)
- QSOX1 (quiescin-sulfhydryl oxidase 1)
- VIK (VH1-interacting kinase)
- VTI13 (vesicle transport V-snare 13)
